# germinal vesicle

Organism: Xenopus tropicalis
Source: Gene Ontology annotations
Aspect: cellular component
Evidence codes: IBA biological aspect of ancestor; IEA electronic annotation

The enlarged, fluid filled nucleus of a primary oocyte, the development of which is suspended in prophase I of the first meiotic division between embryohood and sexual maturity.

Genes annotated directly (2):
- stau1 (staufen double-stranded RNA binding protein 1): located in, IEA
- stpg4 (sperm-tail PG-rich repeat containing 4): is active in, IBA

Identifier: GO:0042585
Synonyms: primary oocyte nucleus
Parent terms: is a female germ cell nucleus
